SCH-211803
Homo sapiens, Probes & Drugs

Targets (5):
- CHRM1 (cholinergic receptor muscarinic 1): biochemical pActivity 6.18
- CHRM2 (cholinergic receptor muscarinic 2): biochemical pActivity 9.05; cellular pActivity 9.05
- CHRM3 (cholinergic receptor muscarinic 3): biochemical pActivity 6.16
- CHRM4 (cholinergic receptor muscarinic 4): biochemical pActivity 7.21
- CHRM5 (cholinergic receptor muscarinic 5): biochemical pActivity 7.07
